Organism: Homo sapiens
Source: Probes & Drugs

Targets (24):
- ALDH1A1 (aldehyde dehydrogenase 1 family member A1): biochemical pActivity 4.47
- GABRA1 (gamma-aminobutyric acid type A receptor subunit alpha1): biochemical pActivity 8.65
- GABRA2 (gamma-aminobutyric acid type A receptor subunit alpha2): biochemical pActivity 8.65
- GABRA3 (gamma-aminobutyric acid type A receptor subunit alpha3): biochemical pActivity 8.65
- GABRA4 (gamma-aminobutyric acid type A receptor subunit alpha4): biochemical pActivity 8.65
- GABRA5 (gamma-aminobutyric acid type A receptor subunit alpha5): biochemical pActivity 8.65
- GABRA6 (gamma-aminobutyric acid type A receptor subunit alpha6): biochemical pActivity 8.65
- GABRB1 (gamma-aminobutyric acid type A receptor subunit beta1): biochemical pActivity 8.65
- GABRB2 (gamma-aminobutyric acid type A receptor subunit beta2): biochemical pActivity 8.65
- GABRB3 (gamma-aminobutyric acid type A receptor subunit beta3): biochemical pActivity 8.65
- GABRD (gamma-aminobutyric acid type A receptor subunit delta): biochemical pActivity 8.65
- GABRE (gamma-aminobutyric acid type A receptor subunit epsilon): biochemical pActivity 8.65
- GABRG1 (gamma-aminobutyric acid type A receptor subunit gamma1): biochemical pActivity 8.65
- GABRG2 (gamma-aminobutyric acid type A receptor subunit gamma2): biochemical pActivity 8.65
- GABRG3 (gamma-aminobutyric acid type A receptor subunit gamma3): biochemical pActivity 8.65
- GABRP (gamma-aminobutyric acid type A receptor subunit pi): biochemical pActivity 8.65
- GABRQ (gamma-aminobutyric acid type A receptor subunit theta): biochemical pActivity 8.65
- KDM4E (lysine demethylase 4E): biochemical pActivity 4.7
- LMNA (lamin A/C): biochemical pActivity 4.45
- MAPT (microtubule associated protein tau): biochemical pActivity 4.5
- NPC1 (NPC intracellular cholesterol transporter 1): biochemical pActivity 5.5
- PDE5A (phosphodiesterase 5A): biochemical pActivity 6.1
- RORC (RAR related orphan receptor C): biochemical pActivity 4.95
- SMN1 (survival of motor neuron 1, telomeric): biochemical pActivity 4.85

Compound: Beta CCE
